gamma-tubulin complex
Rattus norvegicus, Gene Ontology annotations

A multiprotein complex composed of gamma-tubulin and other non-tubulin proteins. Gamma-tubulin complexes are localized to microtubule organizing centers, and play an important role in the nucleation of microtubules. The number and complexity of non-tubulin proteins associated with these complexes varies between species.

Identifier: GO:0000930
Parent terms: is a protein-containing complex; part of microtubule organizing center
Child terms with annotated genes: gamma-tubulin ring complex (7)
Aspect: cellular component
Evidence codes: IBA biological aspect of ancestor; IDA direct assay; IEA electronic annotation; ISO sequence orthology

Genes annotated directly (6):
- Topors (TOP1 binding arginine/serine rich protein, E3 ubiquitin ligase): part of, IEA; ISO
- Tubg2 (tubulin, gamma 2): part of, IEA
- Tubg1 (tubulin, gamma 1): part of, IDA PMID:10470852; IEA
- Bloc1s2 (biogenesis of lysosomal organelles complex-1, subunit 2): part of, IBA; ISO
- Mark4 (microtubule affinity regulating kinase 4): part of, ISO
- Pde4b (phosphodiesterase 4B): part of, ISO

Genes annotated directly: part of, IBA (4):
Tubgcp3, Tubgcp4, Tubgcp5, Tubgcp6

Further genes annotated to more specific terms (3):
Cdk5rap2 Mzt1 Nme7
